Relations of Homo sapiens MT-RNR1 in curated interaction databases, through Pathway Commons

MT-RNR1 interacts with PTCD3 (BioGRID) [PMID 19427859]; TRIM25 (BioGRID) [PMID 29117863].